Organism: Mus musculus
Source: Enrichr library MGI Mammalian Phenotype 2017
Set type: genes associated with a phenotype

Genes (10):
- Chrna4 (cholinergic receptor, nicotinic, alpha polypeptide 4)
- Drd3 (dopamine receptor D3)
- Nos1 (nitric oxide synthase 1, neuronal)
- Oprd1 (opioid receptor, delta 1)
- Oprm1 (opioid receptor, mu 1)
- Penk (preproenkephalin)
- Pomc (pro-opiomelanocortin-alpha)
- Ppp1r14c (protein phosphatase 1, regulatory inhibitor subunit 14C)
- Sorcs2 (sortilin-related VPS10 domain containing receptor 2)
- Wfs1 (wolframin ER transmembrane glycoprotein)

Set: MP:0009748 abnormal behavioral response to addictive substance
